Heterometrus laoticus: curated Gene Ontology annotations
Source: UniProt-GOA
Evidence codes: EXP inferred from experiment

extracellular region (cellular component, GO:0005576)
- P0C2F4 (Heteroscorpine-1): located in, EXP PMID:17056081
- P0DJ41 (Potassium channel toxin kappa-KTx 5.1): located in, EXP PMID:22305749
- C0HJN0 (Potassium channel toxin alpha-KTx 6 hetlaxin): located in, EXP PMID:23657660; located in, EXP PMID:24189292
